Gene set: abnormality of salivation
Species: Homo sapiens
Database: Harmonizome dataset HPO Gene-Disease Associations
Link: http://compbio.charite.de/hpoweb/showterm?id=HP:0100755
Set type: phenotype
Association: gene-phenotype associations by mapping disease genes to disease phenotypes
Measurement: association by data aggregation

Genes (39):
ALS2, AP4E1, AP4M1, ATP1A3, ATP7B, ATRX, CAV1, CCN2, CCR6, CDKL5, CHRM3, DLAT, FERMT1, FGF10, FGFR2, FGFR3, FOXG1, GNS, HLA-B, HLA-DRB1, IRF5, LBR, MECP2, NOD2, NRXN1,
PAK3, POLR3A, PRPS1, SCN9A, SETD5, SLC16A2, SLC9A6, SPART, TP63, TUBB2B, UBE3A, VPS13A, ZC4H2, ZEB2
